GO term: invasive growth in response to heat
Species: Candida tropicalis MYA-3404
Database: Gene Ontology annotations
Description: The growth of colonies in filamentous chains of cells as a result of an increase in temperature.
Identifier: GO:0036165
Synonyms: invasive growth in response to elevated temperature; invasive growth in response to high temperature
Parent terms: is a filamentous growth of a population of unicellular organisms in response to heat; is a invasive filamentous growth
Aspect: biological process
Evidence codes: IEA electronic annotation

Genes annotated directly (1):
- GPA2 (guanine nucleotide-binding protein subunit alpha): acts upstream of or within, IEA
